Gene set: morphogenesis of an epithelial fold
Species: Homo sapiens
Database: Harmonizome dataset GO Biological Process Annotations 2015
Description: The morphogenetic process in which an epithelial sheet bends along a linear axis. (Gene Ontology, GO_0060571)
Link: http://amigo.geneontology.org/amigo/term/GO:0060571
Set type: biological process

Genes (16):
NOG GDF7 CECR2 NODAL FGF10 HHEX SOSTDC1 HOXD13 LUZP1 EGFR OVOL2 GLI2 TP63 GATAD2A CFL1 RDH10
